Disease: Monomorphic Epitheliotropic Intestinal T-Cell Lymphoma
Species: Homo sapiens
Database: DisGeNET, all sources
UMLS: C3272525
Class: Neoplastic Process

Score below 0.1, mostly text-mined (9):
MATK BCL2 NCAM1 SOAT1 SYK KLRK1 LAT TET2 KLRC4-KLRK1
